# defecation cycle variant

Organism: Caenorhabditis elegans
Source: WormBase phenotype annotations

Any variation in the stereotyped sequence of muscle contractions that result in defecation over a fixed time period compared to control .

Genes whose perturbation gives this phenotype (26):
- abtm-1 (ABC transmembrane type-1 domain-containing protein;Iron-sulfur clusters transporter ABCB7, mitochondrial): (RNAi) WBPaper00038292
- clk-1 (NADPH-dependent 3-demethoxyubiquinone 3-hydroxylase, mitochondrial): (allele) WBPaper00036073; (allele) WB:WBVar00144863
- clk-10: (allele) WBPaper00036073
- clk-4: (allele) WBPaper00036073
- clk-5: (allele) WBPaper00036073
- clk-6: (allele) WBPaper00036073
- clk-7: (allele) WBPaper00036073
- clk-9: (allele) WBPaper00036073
- cmd-1 (Calmodulin;EF-hand domain-containing protein): (RNAi) WBPaper00041987
- dec-7 (Defecation cycle abnormal dec-7): (allele) WB:WBVar00242485
- egl-1 (Programmed cell death activator egl-1): (allele) WBPaper00056479
- egl-8 (1-phosphatidylinositol 4,5-bisphosphate phosphodiesterase;1-phosphatidylinositol 4,5-bisphosphate phosphodiesterase beta egl-8;Phosphoinositide phospholipase C): (allele) WBPaper00056479
- fbxl-1 (F-box/LRR-repeat protein fbxl-1): (RNAi) WBPaper00046873
- ghi-1 (Glycoprotein Hormone (FLR-2) Interacting protein): (RNAi) WBPaper00035174
- glb-26 (Globin-like protein 26): (allele) WBPaper00041849
- gon-14 (HAT C-terminal dimerization domain-containing protein): (RNAi) WBPaper00024213
- lfe-2 (Inositol-trisphosphate 3-kinase homolog): (RNAi) WBPaper00026850
- osm-11 (Notch ligand osm-11): (RNAi) WBPaper00028499
- osm-7 (uncharacterized protein): (RNAi) WBPaper00028499
- pop-1 (Protein pop-1): (RNAi) WBPaper00044833
- ppk-1 (PIPK domain-containing protein): (RNAi) WBPaper00026850
- rho-1 (Ras-like GTP-binding protein rhoA): (RNAi) WBPaper00026850
- T22C1.1 (UBR-type domain-containing protein): (allele) WBPaper00041849
- tax-6 (Serine/threonine-protein phosphatase 2B catalytic subunit): (allele) WBPaper00067435
- tpk-1 (thiamine pyrophosphokinase 1): (allele) WBPaper00036073
- unc-43 (Calcium/calmodulin-dependent protein kinase II association-domain domain-containing protein;Calcium/calmodulin-dependent protein kinase type II): (allele) WB:WBVar00242519

Further genes annotated to more specific terms (79):
- dec-12
- dsc-1 (Homeobox protein dsc-1)
- F53F1.14 (ncRNA)
- cyp-33C5 (CYtochrome P450 family)
- 21ur-5552 (ncRNA)
- cyp-33D1 (CYtochrome P450 family)
- dach-1 (CYtochrome P450 family)
- 21ur-9255 (ncRNA)
- shn-1 (Protein shank)
- F35C8.5 (Cholesterol 25-hydroxylase-like protein)
- C50H2.9
- nlt-1 (Non-specific lipid-transfer protein-like 1)
- cyp-33C6 (CYtochrome P450 family)
- dpt-1 (Dipeptidyl peptidase 3)
- calu-1 (EF-hand domain-containing protein;Reticulocalbin-3)
- cyp-31A3 (CYtochrome P450 family)
- dbd-5 (uncharacterized protein)
- flr-1 (amiloride-sensitive sodium channel family protein)
- mir-786 (ncRNA)
- dec-2
- exc-15 (NADP-dependent oxidoreductase domain-containing protein)
- cyp-29A3 (Cytochrome P450)
- dec-11
- ZK484.9 (ncRNA)
- dhs-28 (Ketoreductase domain-containing protein)
- acs-20 (long-chain-fatty-acid--CoA ligase)
- cyp-34A6 (CYtochrome P450 family)
- T09H2.2 (ncRNA)
- flr-4 (Serine/threonine-protein kinase flr-4)
- dec-10
- kqt-3 (Potassium voltage-gated channel subfamily KQT member 1)
- cyp-35A4 (CYtochrome P450 family)
- cyp-34A9 (CYtochrome P450 family)
- flr-3
- sams-1 (putative S-adenosylmethionine synthase 1)
- itr-1 (Inositol 1,4,5-trisphosphate receptor itr-1)
- cyp-33E1 (CYtochrome P450 family)
- phb-2 (Mitochondrial prohibitin complex protein 2)
- haf-4 (ABC-type antigen peptide transporter)
- mir-240 (ncRNA)
- inx-16 (Innexin-16)
- lec-3 (32 kDa beta-galactoside-binding lectin lec-3;Galectin;gaLECtin)
- ZK484.10 (ncRNA)
- frh-1 (Frataxin, mitochondrial)
- dyn-1 (Dynamin)
- B0213.24 (ncRNA)
- C08A9.3 (SID1 transmembrane family member 1)
- C02C6.16
- F53F1.2 (NADP-dependent oxidoreductase domain-containing protein)
- clk-3
- cls-1 (Protein CLASP-1)
- ubh-1 (Ubiquitin carboxyl-terminal hydrolase)
- cha-1 (Choline O-acetyltransferase)
- dec-1
- mir-8203 (ncRNA)
- inos-1 (Inositol-3-phosphate synthase)
- elo-2 (Long chain fatty acid elongase 2)
- nhx-2 (Na(+)/H(+) exchanger protein 2)
- acox-1.6 (Acyl-coenzyme A oxidase)
- fshr-1 (G-protein coupled receptors family 1 profile domain-containing protein)
- Y17G9A.89 (ncRNA)
- clk-2 (Telomere length regulation protein clk-2)
- cyp-37A1 (CYtochrome P450 family)
- unc-16 (JNK-interacting protein)
- sod-3 (Superoxide dismutase)
- 21ur-14047 (ncRNA)
- hipr-1 (Huntington interacting protein related 1)
- daf-22 (Non-specific lipid-transfer protein-like 2)
- dsc-3
- B0213.22 (ncRNA)
- 21ur-7652 (ncRNA)
- cyp-33C8 (CYtochrome P450 family)
- dec-9
- tat-2 (Phospholipid-transporting ATPase)
- cyp-14A5 (CYtochrome P450 family)
- phb-1 (Mitochondrial prohibitin complex protein 1)
- sod-2 (Superoxide dismutase)
- C07D8.6 (NADP-dependent oxidoreductase domain-containing protein)
- haf-9 (ABC-type antigen peptide transporter)

Identifier: WBPhenotype:0000207
Parent terms: is a defecation variant
Child terms with annotated genes: long defecation cycle (41); short defecation cycle (40); defecation cycle variable length (9); no defecation cycle (1); echo defecation cycle (2); defecation cycle temperature compensation variant (10)
